Organism: Arabidopsis thaliana
Source: Gene Ontology annotations
Aspect: molecular function
Evidence codes: IBA biological aspect of ancestor; IEA electronic annotation

Genes annotated directly (2):
- SBH1 (sphingoid base hydroxylase 1): enables, IEA; IBA
- SBH2 (sphingoid base hydroxylase 2): enables, IEA; IBA

GO term: sphingolipid C4-monooxygenase activity
Catalysis of the reaction: a dihydroceramide + 2 Fe(II)-[cytochrome b5] + 2 H+ + O2 = a phytoceramide + 2 Fe(III)-[cytochrome b5] + H2O.
Identifier: GO:0102772
Parent terms: is a oxidoreductase activity, acting on paired donors, with incorporation or reduction of molecular oxygen, another compound as one donor, and incorporation of one atom of oxygen
